Kinase: TNNI3K (TNNI3 interacting kinase)
Organism: Homo sapiens
Source: KEA3, ARCHS4.coexp library
Content: genes co-expressed with the kinase across public RNA-seq samples

Co-expressed genes (300):
ABCA8, ABLIM1, ACO2, ACTC1, ACTN2, ADAM23, ADCY5, ADCY6, ADPRHL1, AKAP6, ALG3P1, ALOX12P1, ALPK2, ALPK3, ANKRD1, ANKRD2, ANO5, APOBEC2, ARMC2, ASB11, ASB2, ATP2A2, ATP2B4, B4GALNT3, BCO2,
BMP5, BTF3L4P4, CACNA1C, CACNB2, CAP2, CASQ2, CCDC141, CDH10, CDH2, CDK18, CFL2, CHRM2, CKMT2, CLIC5, CMYA5, COL21A1, CORIN, CORO6, COX6A2, COX7A1, CPEB3, CPT1B, CRIP2, CRYAB, CSDC2,
CSRP3, CTNNA3, CYP2J2, DENND5B, DES, DGKI, DKK3, DMD, DMPK, DPF3, DPP3P2, DPY19L2, DPY19L2P1, DTNA, DUSP3, EMC10, EXOC6B, FABP3, FAM90A11, FBXL7, FBXO40, FGF12, FHL2, FHOD3, FILIP1,
FITM1, FITM2, FPGT-TNNI3K, FRY, FSD2, FXYD1, GAB1, GATA4, GATA6, GCOM1, GJA3, GOT1, GPD1L, GPRIN3, GRIA2, GRIK2, GUCY1A2, HACD1, HADHB, HAND2, HCN4, HHATL, HRC, HSPB3, HSPB6,
HSPB7, HSPB8, IDH3A, INPP5A, ITGA7, ITGA9, ITGB1BP2, JPH2, KCNIP2, KCNJ10, KIF13A, KIF26B, KLHL24, KLHL31, LAMA2, LARGE1, LDB3, LIMS2, LMOD2, LRRC10, LRRC14B, LRRC2, LRRC39, LTBP1, MAP4,
MB, MDH1, MEF2A, MFN2, MICU3, MLIP, MLYCD, MMP15, MPC1, MPDZ, MRAS, MSRB3, MTUS2, MXRA7, MYBPC3, MYH6, MYH7, MYH7B, MYL2, MYL3, MYL4, MYL7, MYL9, MYLK3, MYO18A,
MYO18B, MYOCD, MYOM1, MYOM2, MYOM3, MYOZ2, MYPN, MYZAP, NAV1, NCAM1, NDRG4, NDUFS1, NEBL, NEK7, NEURL1B, NEXN, NIBAN1, NKX2-5, NMRK2, NNT, NPPA, NPPB, NPY6RP, NRAP, NREP,
NUDT4, OBSCN, OGDH, PAIP2B, PALLD, PALM2AKAP2, PAM, PDE1C, PDE3A, PDE4DIP, PDLIM5, PERM1, PFKM, PGAM2, PGM5, PINK1, PKP2, PLCL1, PLCXD3, PLEKHA7, PLN, PLPP7, POPDC1, POPDC2, PPARGC1A,
PPFIA4, PPM1K, PPP1R12B, PPP1R13B, PPP1R3A, PPP1R3C, PRKAA2, PRSS35, PRSS42P, PRSS44P, PRSS45P, PSD3, PTP4A3, PTPN21, PTPRM, PWWP3B, PXDNL, RAB9B, RBFOX1, RBM20, RBM24, RBPMS2, RCAN2, RD3L, RETREG1,
RHOQ, RNF150, RNF207, RRAD, RYR2, S100A1, SAMD4A, SCN5A, SCN7A, SELENOW, SGCD, SGCG, SH3BGR, SH3RF2, SIPA1L2, SLC16A7, SLC25A12, SLC25A4, SLC27A6, SLC41A1, SLC4A3, SLC8A1, SLMAP, SMCO1, SMPX,
SMYD1, SMYD2, SNTA1, SORBS1, SORBS2, SPEG, SPHKAP, SRL, SSPN, STRIP2, STYXL2, SVIL, SYNM, SYNPO, SYNPO2L, TACC2, TANC1, TBX20, TBX5, TCAP, TECRL, TENM2, THSD4, TMEM245, TMEM65,
TMOD1, TNNC1, TNNI1, TNNI3, TNNT2, TNS1, TOM1L2, TPM1, TRAK1, TRIM54, TRIM55, TRIM63, TSPAN9, TTN, TXLNB, UBR3, UNC45B, USP13, USP28, VLDLR, WDR17, WNK2, XIRP1, XPO4, ZNF106
